Organism: Rattus norvegicus
Source: Rat Genome Database disease ontology annotations
Evidence codes: ISO sequence orthology

Genes annotated directly (2):
- Gtf3c3 (general transcription factor IIIC subunit 3): ISO from ClinVar PMID:25741868
- Satb2 (SATB homeobox 2): ISO from CTD; ISO from OMIM; ISO from ClinVar PMID:16199547

Disease: SATB2-associated syndrome
A syndrome that has material basis in genetic changes that affect the SATB2 gene and that is characterized by mild to severe intellectual disability, a delayed or absent ability to speak, severe speech anomalies, abnormalities of the palate, teeth anomalies, behavioral issues with or without bone or brain anomalies, and onset before age 2.
Identifier: DOID:0060428
Synonyms: 2q32-q33 microdeletion syndrome; 2q32q33 microdeletion syndrome; chromosome 2q32-q33 deletion syndrome; Glass; Glass Syndrome; monosomy 2q32
Parent terms: is a chromosomal deletion syndrome; is a intellectual disability; is a Multiple Abnormalities
